Relations of Homo sapiens ZNF316 in curated interaction databases, through Pathway Commons

ZNF316 interacts with ABT1 (BioGRID) [PMID 33961781]; APOBEC3C (BioGRID) [PMID 33961781]; BRD1 (BioGRID) [PMID 31753913]; CACNG5 (IntAct/BioGRID) [PMID 28514442, 33961781]; CBX3 (BioGRID) [PMID 34079125]; CBX6 (BioGRID) [PMID 33961781]; CUL3 (BioGRID) [PMID 35563538]; DNAAF10 (BioGRID) [PMID 22939629]; EFEMP1 (IntAct/BioGRID) [PMID 28514442, 33961781]; ESR2 (BioGRID) [PMID 29509190]; FBL (IntAct/BioGRID) [PMID 26186194, 28514442, 33961781]; FBLN2 (BioGRID) [PMID 33961781]; GLI4 (BioGRID) [PMID 33961781]; LDLRAD1 (BioGRID) [PMID 33961781]; LIN28B (BioGRID) [PMID 33961781]; LLGL2 (BioGRID) [PMID 33961781]; LTBP2 (BioGRID) [PMID 33961781]; NOTCH2 (BioGRID) [PMID 33961781]; NTRK1 (BioGRID) [PMID 25921289]; NUP43 (BioGRID) [PMID 37689310]; OASL (BioGRID) [PMID 33961781]; PRNP (BioGRID) [PMID 36543142]; PRR3 (BioGRID) [PMID 33961781]; RIGI (BioGRID) [PMID 32513696]; RNF123 (BioGRID) [PMID 29676528].
ZNF316 interacts with RNF4 (BioGRID) [PMID 29180619]; RPL23AP32 (BioGRID) [PMID 33961781]; RPS3 (BioGRID) [PMID 33961781]; SCRIB (BioGRID) [PMID 33961781]; SHISA3 (BioGRID) [PMID 33961781]; SNRNP40 (BioGRID) [PMID 37689310]; TEX19 (BioGRID) [PMID 33961781]; TOP3B (BioGRID) [PMID 35748872]; TP53BP1 (BioGRID) [PMID 29656893]; TRIM28 (BioGRID) [PMID 31753913, 33961781, 35271311]; VWCE (IntAct/BioGRID) [PMID 28514442, 33961781]; WEE1 (BioGRID) [PMID 35271311]; ZNF148 (BioGRID) [PMID 22939629]; ZNF169 (IntAct/BioGRID) [PMID 28514442, 33961781]; ZNF211 (IntAct/BioGRID) [PMID 27705803]; ZNF324B (IntAct/BioGRID) [PMID 28514442, 33961781]; ZNF460 (BioGRID) [PMID 33961781]; ZNF707 (IntAct/BioGRID) [PMID 26186194, 28514442, 33961781]; ZNF764 (IntAct/BioGRID) [PMID 28514442, 33961781].